Aplasia of the distal phalanx of the 4th toe
Homo sapiens, Human Phenotype Ontology gene annotations

Identifier: HP:0100379
Synonyms: Absent distal phalanx of the 4th toe; Absent outermost bone of the 4th toe
Parent terms: is a Aplasia of the distal phalanges of the toes; is a Aplasia of the phalanges of the 4th toe; is a Aplasia/Hypoplasia of the distal phalanx of the 4th toe

Genes with this phenotype in their diseases (1):
- TBX5 (T-box transcription factor 5): Holt-Oram syndrome (OMIM:142900, 1/1)
